# lz (lozenge)

Organism: Drosophila melanogaster
Source: TFLink, small- and large-scale evidence

Targets (44):
- pros (prospero)
- Ugalt (UDP-galactose transporter)
- pdgy (pudgy)
- Mtl (Mig-2-like)
- ATPsynbeta (ATP synthase, beta subunit)
- Fer2LCH (Ferritin 2 light chain homologue)
- CG1142 (uncharacterized protein)
- ph-p (polyhomeotic proximal)
- Trp1-RB
- Sox102F (Sox102F)
- P5CDh1 (delta-1-Pyrroline-5-carboxylate dehydrogenase 1)
- CG32017 (uncharacterized protein)
- Glycogenin-RB
- dati (datilografo)
- CG1607 (uncharacterized protein)
- RpS3A (Ribosomal protein S3A)
- Gyg (Glycogenin)
- CG5611 (uncharacterized protein)
- lgs (legless)
- Trp1 (Translocation protein 1)
- sv (shaven)
- eIF2Bbeta (eukaryotic translation initiation factor 2B subunit beta)
- Fer1HCH-RB
- l(2)gd1 (lethal (2) giant discs 1)
- Kif3C (Kinesin family member 3C)
- CG11076 (uncharacterized protein)
- Reps (RALBP1 associated Eps domain containing)
- Fkbp14 (FK506-binding protein 14)
- larp (La related protein)
- cu (curled)
- HmgZ (HMG protein Z)
- ush (u-shaped)
- Fer1HCH (Ferritin 1 heavy chain homologue)
- Dpit47 (DNA polymerase interacting tpr containing protein of 47kD)
- lz (lozenge)
- Asator (asator)
- CG8320 (uncharacterized protein)
- for (foraging)
- Sk2 (Sphingosine kinase 2)
- Pex11
- CG10747 (uncharacterized protein)
- Tina-1 (Troponin C-akin-1)
- Pyroxd1 (Pyridine nucleotide-disulfide oxidoreductase domain 1)
- CG4496 (uncharacterized protein)
